# GW631581B

Organism: Homo sapiens
Source: Probes & Drugs

Targets (8):
- ADCK1 (aarF domain containing kinase 1): inhibitor; biochemical pActivity 5.78
- CAMK4 (calcium/calmodulin dependent protein kinase IV): inhibitor; biochemical pActivity 5.85
- FLT1 (fms related receptor tyrosine kinase 1): cellular pActivity 5.77
- FLT3 (fms related receptor tyrosine kinase 3): inhibitor; biochemical pActivity 8.09
- FLT4 (fms related receptor tyrosine kinase 4): cellular pActivity 5.77
- KDR (kinase insert domain receptor): biochemical pActivity 6.77
- MAP2K2 (mitogen-activated protein kinase kinase 2): inhibitor; biochemical pActivity 5.7
- PDGFRB (platelet derived growth factor receptor beta): inhibitor; biochemical pActivity 7.07
